Gene list: synapse assembly
Species: Homo sapiens
Database: Harmonizome dataset SynGO Synaptic Gene Annotations
Description: The aggregation, arrangement and bonding together of a set of components to form a synapse. (Gene Ontology, GO_0007416)
Set type: biological term
Association: gene-biological terms associations from curated gene annotations
Measurement: association by literature curation

Genes (10):
TRAF6 SYDE1 CDH9 ADD2 SYDE2 ERBB4 CADM1 NRXN1 ADGRL3 NRG3
